G-protein coupled receptor binding (GO:0001664)
Drosophila melanogaster, FlyEnrichr library GO Molecular Function 2018

Set type: genes annotated to a Gene Ontology molecular function

Genes (49):
amn, Galphao, fog, dsh, CG1889, wg, CCAP, Galphaf, SIFa, homer, Galphas, Ilp4, CG10359, Gpa2, Wnt4, Wnt2, Wnt6, AstA, Gpb5, sNPF, Dh31, Wnt5, Gprk1, CG30054, Dh44,
CG17760, CG17349, CG8642, Hug, Mip, CG30281, ETH, wntD, sun, SP, Trissin, Galphaq, Capa, Pburs, Burs, Ms, Vang, FMRFa, Dup99B, cta, Galphai, CG30280, Dsk, Wnt10
